Organism: Mus musculus
Source: Alliance of Genome Resources disease annotations
Evidence codes: IEA electronic annotation

Associated genes (1):
- Glul (glutamate-ammonia ligase): implicated via orthology, IEA based on GLUL (Hsa)

Disease: developmental and epileptic encephalopathy 116
A developmental and epileptic encephalopathy characterized by severe developmental delay, seizures, and white matter abnormalities but normal plasma and cerebrospinal fluid biochemistry that has material basis in heterozygous mutation in the GLUL gene on chromosome 1q25.3.
Identifier: DOID:0070545
Synonyms: DEE116; GLUTAMINE SYNTHETASE STABILIZATION DISORDER
Parent terms: is a autosomal dominant disease; is a developmental and epileptic encephalopathy; is a amino acid metabolic disorder
